# PBX2 (PBX homeobox 2)

Organism: Homo sapiens
Source: ChEA3 tissue library, lung
Content: genes co-expressed with the factor in samples of this tissue

Co-expressed genes (300):
RGL2 RXRB HDAC7 PHF2 ZBTB22 ARAP3 ILRUN WDTC1 BAG6 FOXO4 TLE2 DNAJB2 GABBR1 TMEM63B MLLT6 MLLT1 DAB2IP DTX4 ZBTB4 NUMA1 FBRS MBD6 IL17RE GLYR1 CTDSP2
ARHGEF2 RERE NRBP2 SKI PHF10 ADCY6 SH2B1 CHD3 UBP1 MSL1 YAP1 ANKS1A ARHGEF17 CMTR1 CNOT12 WDR6 ARAP1 RP11-949J7.8 TNK2 PPP1R13B ATN1 NFIX HNRNPUL2 BCAM DVL3
SLC35E2B GIGYF1 CRAMP1 ARVCF PLXNB1 CREBBP PUM2 TOM1L2 CAMKK2 VASH1 CTDSP1 TAOK2 TPT1 RGL3 RP11-2C24.9 MEGF6 EHBP1L1 DDX17 ZNF316 NBEAL2 APP TNS2 FOXP4 H6PD STAT6
LAMB2 BRPF3 SLC25A29 DYNLL2 TLE5 MYH14 ESRP2 ADD1 TRIM8 ZSWIM8 C1RL LAMP1 ATP1A1 VPS52 PCGF3 NDRG2 RPL22 CDC42BPG EML3 FAM8A1 CPAMD8 ZMIZ2 PIP4K2B AHSA2P SLC25A27
PATZ1 SRRM2 RASSF3 TEAD2 PPL IRF2BP2 ASAP3 DDX39B RAB11FIP3 NYNRIN TEAD3 MTARC2 PHC1 FAM193B DDR1 DGCR2 SH3GLB2 AGAP3 ATF6B ZCCHC14 UBN1 AQP1 TAF1C RAPGEF3 PRKACA
FHOD1 INO80E MATCAP1 BCL2L2 OBSL1 DOCK6 HNRNPA3 LDB1 ENTREP1 MARF1 CGNL1 SMTNL2 MINK1 MKNK2 TMEM125 CHMP4B GATA6 PCMTD2 SRF RANBP10 ID4 NDST1 PACSIN2 RIPOR1 SOX13
WDR26 CTNNBIP1 RP11-1212A22.4 ATXN1L APH1A KHNYN HID1 ALS2CL LMTK1 CIRBP APLP2 THBS3 ARF3 RXRA MAPKAPK2 PALM3 SREBF2 PRSS8 PEX5 TMEM94 MAP3K6 CTSZ SFTA3 AMOT ZMYND11
NKX2-1 RASL12 RP11-206L10.2 PPP2CB SLC25A23 PPP2R5A PALMD GORASP1 ACSS3 FUS LTBP4 ARGLU1 SORBS3 RAVER2 VANGL2 TRAK1 TAB2 SF1 DAAM2 ITPR3 EPN2 TUBGCP6 ARHGEF11 ZBTB7B CBX7
ZNF664 CASKIN2 SNX1 FZD1 USP19 CTNND1 TRIL PLD2 PLXND1 GAB2 ZC3H7B NPNT RUSF1 PTTG1IP ITGA9 NADK POGZ AKT1 UBXN6 GDPD3 MGRN1 UPF1 THRA PTPRF N4BP1
EFNB2 CPSF7 FBXO11 RAB5B EFCC1 ERBB3 RNF44 RBPMS KCNS3 LZTS2 BAHCC1 SLC25A28 SGSM2 MAGI1 VPS37C KIF1C ADCY4 HSPA12B ACE ATXN7L3 ANAPC2 CAMSAP3 QARS RAB43 FBXW4
PLEKHM2 SP1 SNRNP70 HIP1R WWP2 PRX ACIN1 CDK18 CTNNB1 AXIN2 NOTCH1 VEGFA FAM168A PURB GNL1 ZMIZ1 MTCH1 MAN2C1 CYB561 ARHGEF15 PLCG1 SDC4 RING1 KDM2A EPB41L5
RANBP9 PTPN21 EPB41L2 MAN2A2 PTK7 DLG3 MYO15B JOSD1 AC255361.1 SH3D19 PI4K2B BICDL2 PAFAH1B1 SELENOP GNAS SIK2 NBL1 C6orf89 NPEPL1 SELENBP1 PICALM LMNTD2 CYYR1 CSAD TP53INP2
